Organism: Homo sapiens
Source: DisGeNET, all sources
Class: Disease or Syndrome

Score 0.3 or more (5):
- HIF1A (hypoxia inducible factor 1 subunit alpha)
- IRAK1 (interleukin 1 receptor associated kinase 1)
- NOS2 (nitric oxide synthase 2)
- VEGFA (vascular endothelial growth factor A)
- IRAK4 (interleukin 1 receptor associated kinase 4)

Score 0.1 to 0.3 (66):
IL1B EPO AGTR2 AIF1 FAS BMAL1 BAX BCL2 BCL2L1 BMP4 CAST CASP1 CASP3 CASP8 CASP9 CCR5 CNP DAXX DNMT3A EGR1 EIF2S1 EPHA4 FOXO3 GHR CXCR3
GRIN1 GRIN2A GRIN2B HMOX1 HSPA1A IGF1 IGFBP3 IREB2 KDR MAP2 MAPT MBP MAP3K5 MMP3 NTRK1 PDGFB PLAT PLAU PTPRZ1 CCL2 SLC9A1 SPI1 TERT TFAM BECN1
FADD HDAC3 CDK5R1 MBD2 AIFM1 CLOCK ADNP ERO1A BCAN RNF146 PPP1R1B MAP1LC3A PTPN5 HCN1 CCR2 CASP12

Score below 0.1, mostly text-mined (10):
ZFHX3 ELN IL6 LEP MAP1B PEG3 TNF PCLO MYO15A ALPK3

Disease: Hypoxia-Ischemia, Brain
UMLS: C0752308
